Cell type: Tip cells, Lung
Species: Homo sapiens
Database: singleCellBase
Papers: An Integrated Gene Expression Landscape Profiling Approach to Identify Lung Tumor Endothelial cells Heterogeneity and Angiogenic Candidates
Tissue: Lung

Markers, PMID 31935371 (1):
- CXCR4 (C-X-C motif chemokine receptor 4)
